# Embryonic/fetal myoblasts, Embryonic stem cells

Organism: Mus musculus
Source: singleCellBase
Tissue: Embryonic stem cells

Markers, PMID 31590918 (2):
Acta2, Tagln

Papers: Single-cell RNA-seq analysis of Mesp1-induced skeletal myogenic development
